# lateral ventricle choroid plexus stroma

Organism: Mus musculus
Source: Alliance of Genome Resources curated wild-type expression
Aspect: anatomical structure

Genes expressed here (4):
- Fgfr1 (fibroblast growth factor receptor 1): (TS20, immunohistochemistry) PMID:12644244
- Fgfr2 (fibroblast growth factor receptor 2): (TS23, immunohistochemistry) PMID:12644244; (TS20, immunohistochemistry) PMID:12644244
- Fgfr3 (fibroblast growth factor receptor 3): (TS20, immunohistochemistry) PMID:12644244; (TS23, immunohistochemistry) PMID:12644244
- Fgfr4 (fibroblast growth factor receptor 4): (TS20, immunohistochemistry) PMID:12644244

Identifier: EMAPA:37041
Parent terms: is a choroid plexus stroma; part of lateral ventricle choroid plexus
